Relations of Homo sapiens RIPOR2 in MSigDB transcription factor motif sets, through Pathway Commons

RIPOR2 has its expression controlled by PITX2; SMAD1.